NFIA (nuclear factor I A)
Homo sapiens, ChEA3 tissue library, brain

Content: genes co-expressed with the factor in samples of this tissue

Co-expressed genes (300):
NFIB BCL11A BCL11B TCF4 NEUROD6 FOXG1 PHIP STMN1 ETNK1 ALPK1 H3-3B CREB5 DPYSL2 MPPED2 ZFPM2 SYNE2 TOB1 SOX4 KAT6B SOX11 TUBA1A ZNF292 HEY1 CEP15 TMEM33
AMER2 C3orf70 NUDT3 LCOR SLC5A1 KLHL28 EIF4EP1 CCND2 ST18 BNIP3L WTAP SLC35F1 MARCKS C6orf62 THUMPD1 TECRL ITGB8 PHLDA1 RP11-749H20.3 LHX2 USP3 SRSF3 MIR9-1HG PHACTR1 CRB1
SRGAP2C ZNF286B RIMKLB AP002962.1 FAM171B RP11-460G11.2 FEZF2 TEX35 SRSF6 NXNL2 ARRDC3 TIGD1 SMAD9 SOX9 SRSF10 GLCCI1 RAB3D SETBP1 PGAP1 MASP1 LDHAL6CP CTD-2554C21.2 ZNF286A CHD9 RDH16
ZNF451 SRGAP2B GPR12 CASP2 PUM2 RUNX1T1 ASTN2 DDX5 MAP1B CSNK1A1 PARP15 HDAC9 MCOLN3 HTN1 EYS NEUROG2 DAB1 RP4-635E18.9 ORC4 AEBP2 ZEB2 JAKMIP2 EPHA5 INSR SLC22A25
DMRT3 LINC02898 ADD2 MARCHF6 RP11-113D6.10 LRRC3B SLA CFAP69 SLCO5A1 PAPOLA SGPL1 EMX1 TOP2B NDST4 PTEN SNCAIP SSBP2 RBPJ RPL12P24 PPP1R17 DELEC1 CPN2 MTPAP POTEC REXO1L1P
IRF2BP2 FOXN2 RP1-76C18.1 SNRPGP10 UBA6 EFCAB3 GSTA4 RP11-1070B7.3 CLK1 AKR1B15 HMGB1 ZPBP2 TBC1D24 MCTP2 SAXO6 SUCLG2P4 HTN3 RP11-153M7.3 FRK ZNF677 THOC2 ZNF518B PDIK1L DYNAP HTRA4
ZDHHC13 TPH2 ANGPTL1 FAM76A TBR1 XPR1 NOL4 EOMES OPHN1 SUGT1 STON2 PAFAH1B2 MID1 TSC22D2 HBP1 TLK1 RP11-386I23.1 TRAPPC3L ZNF638 POGZ PPP1CB ST6GAL2 SRGAP2 SYT14 THSD7A
ZNF471 CNTNAP2 TBL1XR1 NR2E1 FBXO11 SNX27 DCUN1D1 GGNBP1 MORF4L1 NHSL1 CEP85L ARX TMEM182 KMT2C ARID2 PPIP5K2 C1orf56 ASB4 BICD1 ING3 ACVR2A EPPIN IQCF3 GTSF1 AKAP13
GCSAML EZR RP11-453N18.1 ARHGAP15 VNN3P EYA3 NBPF14 CYSLTR1 FAM110B LCLAT1 INSL6 RP11-16E23.4 PDE1A IGFL4 MYO3A AGO3 CPNE3 SREK1 RP11-1070B7.1 ATP5F1AP10 HECA DDX3Y DCLRE1C FOS CYSLTR2
PTPRZ1 REV3L MAPK1IP1L NYAP2 MLLT11 KCTD6 SDCBP PTGFRN XRRA1 ARID4A ADNP ZC3H11D COMMD3-BMI1 PCMTD2 RBBP6 ZNF135 PRDM14 BCLAF1 UGT2A1 RPAP2 ACSM2B KCNQ3 RP11-343H5.4 RFX3 NKAIN3
GNAI3 SPATA6L EIF4E AKT3 MIPOL1 FCRL5 CEP170 EFR3B FAM111A SLFN12L ZFP3 RSPRY1 CA5B ALG10B HNRNPH1 SMC3 NBPF10 ADH4 SEPTIN7 DMTF1 PPP2R5E NLGN1 CDKAL1 RFTN2 WNK3
KCNE4 OGA TP53BP1 RP11-673C5.1 HNRNPH2 CALM2 CBX5 FNIP1 ZNF429 SFT2D2 RP11-646I6.3 APOL4 RP11-203I2.2 FSTL5 GADL1 RBM39 GLYATL1 RGS13 CLN5 KBTBD2 EPM2AIP1 ASB3 GLYATL1P2 GPBP1 ANKRD36C
